Organism: Homo sapiens
Source: DisGeNET, all sources
Class: Finding

Score 0.3 or more (2):
GSTP1 IL4

Score 0.1 to 0.3 (21):
- ABCA3 (ATP binding cassette subfamily A member 3)
- CFTR (CF transmembrane conductance regulator)
- CSF2RA (colony stimulating factor 2 receptor subunit alpha)
- CSF2RB (colony stimulating factor 2 receptor subunit beta)
- DSP (desmoplakin)
- OAS1 (2'-5'-oligoadenylate synthetase 1)
- PARN (poly(A)-specific ribonuclease)
- SCNN1A (sodium channel epithelial 1 subunit alpha)
- SCNN1B (sodium channel epithelial 1 subunit beta)
- SCNN1G (sodium channel epithelial 1 subunit gamma)
- SFTPC (surfactant protein C)
- TERC (telomerase RNA component)
- TERT (telomerase reverse transcriptase)
- FAM13A (family with sequence similarity 13 member A)
- ATP11A (ATPase phospholipid transporting 11A)
- RTEL1 (regulator of telomere elongation helicase 1)
- STN1 (STN1 subunit of CST complex)
- DPP9 (dipeptidyl peptidase 9)
- SFTPA1 (surfactant protein A1)
- MUC5B (mucin 5B, oligomeric mucus/gel-forming)
- SFTPA2 (surfactant protein A2)

Disease: Rales
UMLS: C0034642
